# HP_PES_VALGUS

Organism: Homo sapiens
Source: MSigDB 2026.2.Hs, Human Phenotype Ontology

Pes valgus. An outward (valgus) deviation of the calcaneus relative to the longitudinal axis of the lower leg at the talocalcaneal (subtalar) joint, such that the heel is everted. []

Members (64):
GARS1, REEP1, COPZ1, NSD1, GDF5, PUF60, SCN4A, NDC1, FLNA, RAI1, MED16, MYMX, CAPN1, COL6A1, GTF3C3, LRRC7, RNU2-2, H4C5, PIGG, KDELR2, CDC42BPB, SCN1A, MYPN, SCN1B, GABRA1,
COL9A3, SPRED2, TCF4, COL12A1, CACNA1C, HK1, TRIP4, COL6A3, TRMT10A, EBF3, WDR19, FEM1B, MBD5, SMG9, GABRG2, LARGE1, ANO1, PPP1R15B, BSCL2, TPM2, BAG3, WAC, PCDH19, HNRNPR, TPM3,
SYT1, SMOC1, SCN2A, SH3TC2, MAP3K7, FBN1, SLC16A2, TOR1A, GNB2, RFT1, COL6A2, FDXR, LONP1, SCN9A

Exact source: HP:0008081
